Transcription factor: YBX1 (Y-box binding protein 1)
Species: Homo sapiens
Database: ChEA3 tissue library, breast
Content: genes co-expressed with the factor in samples of this tissue

Co-expressed genes (300):
SERBP1, TCP1, PABPC4, MRPL37, SNX7, COTL1, LDHB, CTPS1, CDC20, EIF5A, PDCD5, NUCLEOLIN, SF3A3, AK2, YRDC, SSRP1, YWHAQ, CDC25A, EIF3I, TFDP1, CDCA7, CBFB, TXNDC12, SNRNP40, TOMM5,
LMNB2, RCC1, EBNA1BP2, ICMT, KPNA3, OLA1, USB1, CDCA8, NDC1, CCT6A, DPH2, SSB, SZRD1, DEPDC1, HNRNPR, CCT8, RPL5, RAD54L, C1QBP, NPM3, SIGMAR1, IPO5, ERI3, ABCE1, CCDC86,
TYW3, POLR1E, RANBP1, DESI2, KIF2C, RWDD4, SDHB, FOXM1, SDHAF3, DCUN1D5, NUDT15, AVEN, ANP32E, PFDN2, PPIH, DDX21, UQCRH, NOLC1, UCK2, IMMT, PAQR3, HNRNPM, KHDRBS1, C4orf46, LRRC42,
NUDC, MELK, BCCIP, MRPL18, UBE2D2, DNAJC8, CDC7, BUB1B, POPDC3, DNAJC11, ABCF2, RRP1B, CDCA2, SRPK1, KTI12, CEP55, PPP1R14B, PAICS, TRAPPC3, PSMG1, XRCC6, MCMBP, MAK16, ETF1, WDCP,
KIF20A, COLGALT1, PBK, EEF1A1, CHCHD3, NIPA2, NCAPH, PPP1R8, SACK1D, VDAC1, CCT5, GART, NPM1, KCMF1, KIF4A, RRM2, SLC35F2, PDSS1, TYMS, TKT, ARHGAP11A, EIF1AX, HASPIN, STIL, GNG12,
CDC123, TOMM34, PSMB2, PHF5A, CHAC2, BUB1, ELOA, COX10, HINT1, CSNK2A1, CYCS, SKA3, CENPA, AGPAT5, BRIX1, HSPD1, MRPS15, NOB1, TRMT6, MRPL34, NLN, SLC25A1P5, AATF, NETO2, LTV1,
ORC1, TPX2, PAK1IP1, GNB1, CCT4, ATAD3A, NCAPG, TTK, UBE2E1, PFN1, LRRC40, PGM1, PRDX1, MAD2L1, PVR, IFRD2, UTP4, METAP1, YBX3, IPO7, AFG3L2, SLC25A32, PSME3, TAF9, FUCA2,
MRPS24, TUBA1C, NSUN2, MTMR2, MTHFD1L, SNX12, TAF4B, GLRX2, PLS3, KHSRP, PITPNB, PFDN1, STRAP, HNRNPA1, NOP16, DIAPH3, PTBP1, RPF2, YWHAE, YES1, PRMT5, WASF1, NIP7, YARS1, ACTR3,
MIS18A, LSM2, CCNA2, PSAT1, HSPE1, PLAA, IGF2BP2, MAGOH, HNRNPC, B4GALT2, PRELID1, TIPRL, RCN1, GMNN, IRAK1, RAB5IF, PM20D2, CIP2A, PTMA, UBQLN1, VDAC2, BAG2, RUMY2, ARL2BP, HNRNPD,
GGH, GSTP1, CDCA5, TEAD4, BTG3, HAUS6, PLK1, CEP85, PPP5C, PSMD14, NRDC, MED8, CORO1C, DTL, ADH5, CD320, SMIM13, RALBP1, PLK4, RPS12, DEPDC1B, MCU, COX5A, AIDA, RAD51AP1,
PPA1, HMGA1, ZNHIT6, KLHL23, TTC4, ECHDC1, DNAJC9, PDCD2L, BCL2L12, TARDBP, ZFP69B, CENPH, TMSB10, FH, MTFR2, RPL11, GTF2E2, PARP1, UCHL5, CACYBP, CA5BP1, DLGAP5, UBA2, CLTA, CKS1B,
DHX33, TUBB, FAM168B, MRTO4, HDAC2, RBFOX2, HDGF, PRDX4, TFB2M, ENTR1, MRPS27, USP1, NUP58, RPSA, PIMREG, RHEB, DONSON, WDR77, SYNCRIP, SPDL1, CIAPIN1, RPS8, SMC2, SAE1, TEX30
